Organism: Homo sapiens
Source: Enrichr library Azimuth 2023
Set type: marker genes of a cell type
Resource: https://azimuth.hubmapconsortium.org/

Genes (9):
ARHGAP29, C6orf141, CYP4X1, IFNE, LINC01139, LINC02009, MAB21L4, MAGI1-IT1, MIR205HG

Set: Tonsil-L2-FRC
